negative regulation of stress fiber assembly
Canis lupus familiaris, Gene Ontology annotations

Any process that stops, prevents, or reduces the frequency, rate or extent of the assembly a stress fiber, a bundle of microfilaments and other proteins found in fibroblasts.

Identifier: GO:0051497
Synonyms: down-regulation of stress fiber formation
Parent terms: is a negative regulation of actin filament bundle assembly; is a regulation of stress fiber assembly
Regulates: negatively regulates stress fiber assembly
Aspect: biological process
Evidence codes: IBA biological aspect of ancestor; IEA electronic annotation; ISS sequence or structural similarity

Genes annotated directly (4):
- ARHGAP28 (Rho GTPase activating protein 28): involved in, IBA; IEA
- MYOC (myocilin): involved in, ISS; IEA
- RHPN1 (rhophilin Rho GTPase binding protein 1): involved in, IBA; IEA
- RHPN2 (rhophilin Rho GTPase binding protein 2): involved in, IBA; IEA

Genes annotated directly: involved in, IEA (7):
INPP5K, DLC1, WASF2, ARHGEF18, CGNL1, PHLDB2, ARAP1
